Organism: Saccharomyces cerevisiae
Source: YeastEnrichr library GO Biological Process 2018
Set type: genes annotated to a Gene Ontology biological process

Genes (20):
COA4, SHY1, COX20, COX16, COX17, PET117, PET191, CMC1, RCF2, COA1, COX19, TIM21, COX14, COA2, COA6, RCF1, COX12, PET100, COA3, FMP32

Gene list: mitochondrial respiratory chain complex IV biogenesis (GO:0097034)
